Organism: Homo sapiens
Source: Human Phenotype Ontology gene annotations

Genes with this phenotype in their diseases (2):
- MNX1 (motor neuron and pancreas homeobox 1): Currarino syndrome (ORPHA:1552, frequent); Currarino triad (OMIM:176450)
- VANGL1 (VANGL planar cell polarity protein 1): familial caudal dysgenesis (OMIM:600145)

Phenotype: Anterior sacral meningocele
Identifier: HP:0007293
Parent terms: is a Sacral meningocele
